Organism: Homo sapiens
Source: Enrichr library BioPlex 2017
Set type: proteins that physically interact with the named protein or belong to its complex
Resource: http://bioplex.hms.harvard.edu/

Genes (97):
ARID4A, ARID4B, ARID5B, BAHCC1, BAHD1, BCL11A, BRMS1, BRMS1L, C22orf31, CARNMT1, CASP8AP2, CCDC71, CCT2, CCT3, CCT4, CCT5, CCT6B, CCT7, CDK2AP1, CDYL, CHD3, CHD4, CHD5, CYBRD1, DNTTIP1,
E2F6, EHMT1, EHMT2, EMSY, FOXK1, FOXK2, GATAD1, GATAD2A, GATAD2B, GSE1, H2BC1, HDAC2, HDIP1, HMG20A, HMG20B, ING2, KDM1A, KDM5A, L3MBTL2, MBD2, MBD3, MBD3L1, MGA, MIDEAS, MIER1,
MIER2, MIER3, MORF4L1, MTA1, MTA2, MTA3, PCGF6, PHF12, PHF20L1, PHF21A, PHF21B, PWWP2A, PWWP2B, RBBP4, RBBP7, RCOR1, RCOR2, RCOR3, RERE, RING1, RREB1, RYBP, SAP130, SAP30, SAP30L,
SFMBT1, SIN3A, SIN3B, SINHCAF, SUDS3, TCP1, TFDP1, TNRC18, TRERF1, WDR5, WIZ, ZBTB2, ZMYM2, ZMYM3, ZNF217, ZNF219, ZNF512B, ZNF516, ZNF521, ZNF608, ZNF639, ZNF800

Gene set: HDAC1
